Set: E2F1
Species: Homo sapiens
Database: Harmonizome dataset Pathway Commons Protein-Protein Interactions
Description: E2F transcription factor 1. The protein encoded by this gene is a member of the E2F family of transcription factors. The E2F family plays a crucial role in the control of cell cycle and action of tumor suppressor proteins and is also a target of the transforming proteins of small DNA tumor viruses. The E2F proteins contain several evolutionally conserved domains found in most members of the family. These domains include a DNA binding domain, a dimerization domain which determines interaction with the differentiation regulated transcription factor proteins (DP), a transactivation domain enriched in acidic amino acids, and a tumor suppressor protein association domain which is embedded within the transactivation domain. This protein and another 2 members, E2F2 and E2F3, have an additional cyclin binding domain. This protein binds preferentially to retinoblastoma protein pRB in a cell-cycle dependent manner. It can mediate both cell proliferation and p53-dependent/independent apoptosis. [provided by RefSeq, Jul 2008] (NCBI Entrez Gene Database, 1869)
Link: http://www.ncbi.nlm.nih.gov/gene/1869
Set type: interacting protein
Association: protein-protein associations from low-throughput or high-throughput protein-protein interaction data
Measurement: association by data aggregation

Genes (540):
H2BC17, CH25H, MEF2C, RB1, CDKN2A, GLRA3, TRIM33, NFYC, SUCLA2, UBXN1, NFKB1, BMP4, CSNK1A1, CCNA1, ZMPSTE24, CDC23, TP53RK, TRIM24, CDC25B, MDM2, L3MBTL3, RNF4, LAPTM4A, SUMO1, TTC33,
CALM1, EYA2, TUBA4A, UMPS, CTDP1, H2BC11, STUB1, SNX3, CNOT9, CSTF1, PURA, FEN1, SEC62, DIABLO, CDKL3, GSK3B, GNPAT, MBNL1, LAMTOR5, BTG3, BIRC2, TCF19, UBA2, SERTAD2, CD2AP,
ALG5, BRD2, EIF2S1, HNRNPK, PTPN4, SUPT5H, FZR1, AP4B1, COIL, DDB1, RRAS, SNRPD3, UHRF2, H3C2, RPL32, MLH1, EIF3E, PARP2, PDE6A, H2BC15, PSAT1, HTATIP2, TCP10L3, TDG, SRSF2,
MAEA, CDKN1B, CDK1, YEATS4, SP4, RLN2, DEGS1, CWC27, CAD, DPM1, SOX7, ERLIN1, CREBBP, SENP8, RBBP4, NAP1L4, HDAC3, GINS2, TTK, PPP6C, RARA, SMARCA5, ANAPC10, NPDC1, ASF1B,
SUPT16H, TRIT1, GINS1, GPS2, ANAPC5, ARID3A, PKIB, SCD, NDUFS3, STOML1, EAPP, RAD54L, KAT2A, CDT1, SETD7, NCOA6, UBQLN1, CENPA, ZNF410, NUCB2, IGF1, RANBP3, NBR1, BUB3, RAD51,
RNPS1, RBM4, VHL, TOR3A, AIMP2, WNT2B, EBP, NDN, PRMT5, GSTO1, TRIM25, HDAC6, DNMT1, KIF11, MSH2, PPIA, TIMM44, B3GAT3, ATAD2, SLC39A8, NUBP2, SRSF1, FBXO24, PSMB8, NUP153,
ATF4, MCM3, TRIM28, TAF2, CCNA2, SERTAD3, XRCC5, FNTB, ATM, MAT2A, UCHL1, TM9SF2, CNPY2, PA2G4, RING1, CDC25A, AZIN1, MYC, MAD2L2, NRDC, HSD17B4, H2AC14, CDK4, TBP, PPT2,
CUL1, PHB1, HSPE1, ENOPH1, ATG12, ZBTB48, AKR1D1, H2BC7, CEBPE, EEF1E1, SIRT1, RPS20, UBE2D3, SPI1, ESR1, POLR3K, EXO1, NUDT6, MEIS1, SAFB, RAB11A, H2AX, MBD4, EEF1G, GTF3C5,
ONECUT1, PTDSS1, PCLAF, MPHOSPH6, RBL1, LSM1, AATF, PARP1, PDE6D, HILPDA, POLD1, UBE2G2, C9orf43, UBE2N, IFI16, PEX3, BRCA1, PRMT2, HMGB1, MAGEA11, HSP90B1, KDM5A, E2F3, ATR, KCNH4,
CDC7, STAT3, SLC67A1, PSMG2, HLTF, NFKBIL1, EXOSC5, H4C6, TOMM7, SCO1, SNRNP40, GRK4, CD6, CDK3, TUBG1, PTGES3, KDM2A, NAGK, XK, TULP3, JPT1, TMEM11, GOPC, ERCC3, RLN1,
DYNC1LI1, MNAT1, MMP16, PCCA, TFRC, MFAP1, MKNK1, VAPB, PRDM2, USP4, SCML2, COPS3, TMED10, MAGEF1, GEMIN2, PRKDC, EP300, NAGPA, DBF4, WDR37, RBL2, SAP30, MRTO4, EMC3, TRAM1,
NGRN, MOCS3, RXYLT1, SLC25A17, ABCE1, MAD2L1, CALU, H2AC4, TGOLN2, KIF20B, H2AC20, PELO, RAD9A, SLPI, SRPRA, PRR11, BLOC1S1, CDK7, NCAPG, YWHAQ, GMPS, PTOV1, HSPA8, FHL2, NEDD8,
MAP4K5, IDH3B, VPS29, ZNF142, PPP1R3D, ARHGEF7, JMY, NRIP1, PHF8, EPC1, SPTLC2, SSR3, ATF5, CFL1, GTF2H4, COX6A1, E2F4, CREBZF, FBXO5, IGBP1, CASP8AP2, XRCC6, USP1, DDB2, SMC3,
NKX6-1, FXR2, SLC25A40, WBP11, NDUFS6, ZNF346, LACTB, YWHAE, UXT, PHKG2, POP7, TRIM36, SLC1A2, FIGNL1, SFPQ, GEMIN4, IFNGR1, E2F6, STAT1, RPS6KB1, H1-2, CYP3A7, OAZ2, KIF22, HUS1,
USPL1, SLC12A2, SPIB, H2BC21, RECQL, RPS5, CD79B, TUBGCP3, NPAT, ABCB6, ZFP36L1, SP3, RGS16, SLC1A5, CXCL10, KAT5, XIAP, CCND3, DCC, TESK2, AGPS, TOPBP1, ENTPD7, BCKDHB, SMARCA4,
H2BC14, TYMS, VAMP1, POLR3G, GTPBP1, SRSF11, ARID4B, RAB8A, NR4A3, NSMCE3, HNRNPA1, KCNA3, SUCLG1, H2AC13, CREG1, BARD1, FERRY3, FOXJ2, MAPK7, NUP54, DGKI, SNRPC, TP53BP1, PRR3, GALC,
POLR2K, TFDP2, HNRNPDL, MDM4, CCND2, E2F2, KLF6, RTN3, THRAP3, CCNE1, GGH, KAT2B, GAK, PLA2G6, CDKN1A, CKLF, CD164, SAE1, PSMA1, SNX5, MAPK11, RPL18, LAGE3, RBX1, HDAC1,
ZFPL1, MYBL2, PPP1R12A, EIF3A, PSMD7, DMTF1, CYP27B1, CCND1, PIAS1, TFDP1, SQSTM1, CHEK2, CHERP, AP4M1, RFC1, MTHFD1, NDC80, CACYBP, TMED1, ACTR3, NUP62, ITGB3BP, UBC, PRKCSH, E2F5,
NUP50, LATS1, SP1, CDK8, CDC6, ARID1B, KHSRP, SP2, TDO2, AR, BAZ1B, MCPH1, PBK, MGA, BIRC5, PREP, TEAD3, H2AC6, TRRAP, YWHAH, AURKB, HAX1, DHFR, SNRPA, EIF3C,
WHR1, CDK6, POLR1B, KIF15, POLR1C, TRMT13, TOP2A, SKP2, KEAP1, CBX5, SMARCC1, PLOD3, RHEB, GTF2H1, PSMC5, ARPP19, SETD1A, HNRNPUL1, RBBP8, PCM1, RNF144A, MCM5, TP53, EYA4, MAP2K7,
SMC1A, ACYP1, SMARCA2, TRIM16, NONO, NCOA3, CHL1, RFC3, DARS1, SAXO6, BLNK, CEBPD, STAM, EIF3D, TIAM1, LRCH4, RPS6KA5, HOOK2, NRF1, HCFC1, NCOR2, ABCB10, PSMG1, BIRC3, CAPZA1,
RPS15, TNPO1, CDK2, PSMC3IP, ULBP1, DDX3X, ADAM22, ASH2L, KDM1A, MT1G, GRAP, PHB2, LEF1, PIN1, NDUFA6
